Organism: Saccharomyces cerevisiae S288C
Source: Saccharomyces Genome Database phenotype annotations

Genes whose perturbation gives this phenotype (1):
- DPM1 (dolichyl-phosphate beta-D-mannosyltransferase): conditional, classical genetics, permissive temperature (23°C), slight increase in cell wall chitin content relative to wt where there is no change PMID:20602334

Phenotype: chitin deposition: increased (amphotericin B)
Parent terms: is a chitin deposition: increased
